Organism: Homo sapiens
Source: Harmonizome dataset GeneRIF Biological Term Annotations
Set type: biological term
Association: gene-biological term associations from literature-supported statements describing functions of genes
Measurement: association by literature curation

Genes (1953):
A1CF, A2M, ABCA1, ABCA2, ABCA4, ABCB1, ABCB11, ABCC1, ABCC3, ABCC8, ABCD2, ABCG2, ABCG5, ABCG8, ABHD5, ABI1, ABI2, ABI3, ABL1, ACACA, ACADL, ACADS, ACE, ACE2, ACKR2,
ACP1, ACP3, ACSBG2, ACSL1, ACTA1, ACTN3, ACTR2, ACTR3, ADAM10, ADAM23, ADAM33, ADAMTS10, ADAMTS13, ADAMTS15, ADCY5, ADGRE1, ADGRE3, ADIPOQ, ADIPOR1, ADM, ADORA2A, ADRA2A, ADRA2B, ADRB1, ADRB2,
AFG3L2, AGER, AGL, AGO2, AGT, AGTR1, AGTR2, AHDC1, AHR, AICDA, AIFM2, AIP, AIRE, AJAP1, AKAP12, AKAP14, AKAP9, AKR1B10, AKR1C2, AKR1C3, AKT1, AKT2, ALCAM, ALDH1A1, ALDH2,
ALDH3B1, ALDH7A1, ALK, ALOX5, ALPI, ALPL, AMH, AMHR2, AMY1A, ANGPT2, ANK2, ANKH, ANKK1, ANKRD1, ANO2, ANP32CP, ANTXR1, ANXA1, ANXA2, ANXA3, APC, APEX1, APLF, APLN, APLNR,
APOA2, APOA4, APOA5, APOB, APOBEC3C, APOBEC3G, APOBEC3H, APOD, APOE, APOF, APOL1, APOO, APP, AQP2, AQP4, AR, AREG, ARF1, ARF3, ARG1, ARHGAP32, ARHGDIB, ARHGEF7, ARHGEF9, ARID1A,
ARMS2, ARRB1, ARX, ASIC1, ASIP, ASL, ASPM, ATF2, ATG14, ATL1, ATM, ATMIN, ATP13A2, ATP1B2, ATP2B2, ATP2B4, ATP2C1, ATP5F1A, ATP5ME, ATP6V1F, ATP7B, ATP8B1, ATR, ATRX, AURKA,
AURKB, AWAT2, AXIN2, AXL, AZU1, BAALC, BABAM2, BACE1, BACE2, BAD, BAG1, BAK1, BANF1, BARD1, BAX, BBC3, BBS10, BCHE, BCL10, BCL11A, BCL2, BCL2L1, BCL2L11, BCL2L14, BCL6,
BCOR, BCR, BDNF, BECN1, BEST1, BIRC3, BIRC5, BLM, BMF, BMI1, BMP15, BMP2, BMP4, BMP6, BMP7, BMPR1A, BMPR2, BNIP3, BPIFB1, BRAF, BRAP, BRCA1, BRCA2, BRD2, BRINP1,
BRIP1, BRMS1, BRSK1, BRSK2, BSCL2, BSND, BST2, BTAF1, BTNL2, BTRC, BUB1B, C1QA, C2, C2orf68, C3, C9orf72, CA2, CA9, CAB39, CACNA1C, CACNA1G, CACNA1H, CADM1, CALCA, CALML5,
CALR, CAMK1, CAMK4, CAMKK1, CAMP, CAND1, CAPRIN1, CAPZA1, CARD11, CARD8, CARD9, CARM1, CASP1, CASP3, CASP6, CASP9, CASR, CAT, CAV1, CAV3, CBY1, CCAR1, CCAR2, CCDC28B, CCDC50,
CCDC88A, CCK, CCL11, CCL2, CCL22, CCL3, CCL5, CCL7, CCL8, CCN1, CCN2, CCNB1, CCND1, CCNT1, CCR2, CCR5, CCR7, CCR9, CD14, CD151, CD19, CD1C, CD209, CD226, CD274,
CD28, CD34, CD4, CD40, CD40LG, CD44, CD5, CD52, CD6, CD63, CD82, CD83, CD9, CD99, CDA, CDC20, CDC25A, CDC25B, CDC42, CDC5L, CDC73, CDCP1, CDH1, CDH11, CDH2,
CDH3, CDK1, CDK2, CDK4, CDK6, CDK7, CDK9, CDKAL1, CDKN1A, CDKN1B, CDKN2A, CDKN2B, CDT1, CEACAM1, CEBPB, CEL, CELSR1, CEMIP, CENPA, CERS1, CETP, CFAP251, CFB, CFH, CFHR1,
CFHR2, CFI, CFTR, CGAS, CHD5, CHEK1, CHEK2, CHGA, CHI3L1, CHL1, CHM, CHN2, CHODL, CHRM3, CHRNA5, CHUK, CIAPIN1, CIB1, CIITA, CISD1, CITED2, CKS1B, CLCN1, CLCN3, CLCN5,
CLCNKA, CLCNKB, CLEC16A, CLEC9A, CLIC1, CLMP, CLN3, CLN5, CLN8, CLU, CMIP, CNA1, CNR1, COL11A2, COL12A1, COL2A1, COL6A2, COL9A2, COL9A3, COMP, COMT, CP, CPB2, CPLANE1, CR2,
CRB1, CREB1, CRELD1, CRHBP, CRHR1, CRISP2, CRISP3, CRK, CRNN, CRP, CRTC1, CRY1, CRYAA, CRYAB, CS, CSAG2, CSF1R, CSF2, CSK, CST3, CST6, CSTF2, CTAG2, CTC1, CTLA4,
CTNNA1, CTNNB1, CTNND1, CTSC, CUBN, CXADR, CXCL1, CXCL10, CXCL12, CXCL14, CXCL5, CXCL8, CXCR1, CXCR2, CXCR4, CXCR6, CYBA, CYGB, CYP11A1, CYP11B2, CYP19A1, CYP1A1, CYP1A2, CYP1B1, CYP21A2,
CYP26A1, CYP27A1, CYP27B1, CYP2A6, CYP2B6, CYP2C19, CYP2C8, CYP2C9, CYP2D6, CYP2E1, CYP3A4, CYP3A43, CYP3A5, CYP4F8, CYP4V2, CYSLTR2, DAB2, DAB2IP, DAPK1, DAPK2, DBH, DBT, DCAF1, DCLRE1A, DCLRE1B,
DCN, DDIT3, DDR1, DDX10, DDX21, DDX31, DDX3X, DEAF1, DEFA1, DEFA3, DEFB4A, DEK, DGCR8, DIABLO, DICER1, DISP1, DKC1, DKK1, DLD, DLG1, DLG5, DLK1, DLX5, DLX6, DMBT1,
DMD, DNAH11, DNAJA3, DNAJB2, DNM1, DNM1L, DNMT1, DNMT3A, DNMT3B, DPP4, DPP9, DPY30, DPYS, DRD1, DRD2, DRD3, DRD4, DRD5, DSC3, DTNB, DTNBP1, DUSP22, DUSP3, DVL2, E2F1,
E2F3, E2F7, EDA, EDIL3, EDN1, EDNRA, EEF1A1, EEF1A2, EFNB1, EFNB3, EGF, EGFR, EGLN1, EGR2, EHF, EIF2AK4, EIF2S1, EIF4E, EIF4EBP1, ELAVL1, ELN, EML4, EMSY, EN2, ENHO,
ENPP1, ENPP2, EOMES, EP300, EPAS1, EPB41, EPB41L3, EPHA2, EPM2A, EPO, ERAP1, ERBB2, ERBB3, ERC1, ERCC1, ERCC2, ERCC4, ERCC6L, ERG, ERO1A, ERP29, ESR1, ESR2, ESRRA, ESRRB,
ESRRG, ESYT3, ETS1, ETV5, ETV6, EVC2, EWSR1, EXOC4, EYS, EZH2, EZR, F10, F2, F2R, F2RL1, F2RL2, F3, F5, F7, F8, F9, FABP2, FADD, FADS1, FADS3,
FAM161A, FAM20A, FAM3B, FANCL, FAS, FASLG, FBN1, FBXO32, FBXW11, FBXW7, FCER2, FCGR2A, FCGR2B, FCGR3B, FCGRT, FCMR, FCN1, FDXR, FEN1, FERMT2, FFAR2, FGA, FGF1, FGF2, FGF20,
FGF23, FGF9, FGFR1, FGFR2, FGFR4, FHIT, FHL1, FKBP1A, FKBP3, FKRP, FKTN, FLG, FLNC, FLT1, FLT3, FLT4, FMN2, FMR1, FN1, FOLH1, FOS, FOSL1, FOXA1, FOXA2, FOXC1,
FOXC2, FOXI1, FOXM1, FOXO1, FOXO3, FOXO4, FOXP1, FOXP2, FOXP3, FPR1, FSHR, FSTL3, FTL, FTO, FUS, FXN, FXYD1, FXYD5, FXYD6, FYB1, FYN, FZD7, G3BP1, G6PC2, G6PC3,
G6PD, GAB2, GABBR1, GABRA1, GABRA2, GABRB2, GABRE, GABRG1, GABRG2, GADD45A, GALE, GALNT3, GAPDH, GART, GAS6, GATA1, GATA2, GATA3, GATA4, GATA6, GBA1, GBA2, GCG, GCHFR, GCK,
GDF15, GDF2, GDF3, GDF5, GDNF, GGCT, GGPS1, GHRL, GHSR, GIP, GJA1, GJA4, GJA5, GJA8, GJB1, GJB2, GJC1, GJC2, GLA, GLC1C, GLI1, GLI3, GLIPR1, GLRX2, GLTP,
GMNN, GNAI2, GNAQ, GNAS, GNB1, GNB3, GNL3, GNPTAB, GNRH1, GNRHR, GOLM1, GOLPH3, GP9, GPC3, GPER1, GPR143, GPR33, GPT, GPX1, GPX4, GRHL3, GRIA1, GRIA2, GRIN2A, GRIN2B,
GRK2, GRM5, GRM8, GRN, GSK3A, GSK3B, GSTA1, GSTM1, GSTM2, GSTM3, GSTP1, GSTT1, GUCA2A, GULP1, GYS1, GYS2, GZMM, H19, H2AX, H2AZ1, HABP2, HACE1, HAMP, HBA1, HBA2,
HBB, HBE1, HBEGF, HBG2, HCP5, HCRT, HDAC8, HDGFL3, HERPUD1, HES1, HESX1, HEXIM1, HFE, HGF, HHEX, HIC2, HIF1A, HIP1, HK2, HLA-A, HLA-B, HLA-C, HLA-DOA, HLA-DPB1, HLA-DQA1,
HLA-DQB1, HLA-DRB1, HLA-E, HLA-F, HLA-G, HMGA1, HMGA2, HMGB1, HMMR, HMOX1, HNF1A, HNF1B, HNF4A, HNRNPA1, HNRNPH1, HNRNPL, HOXA10, HOXA13, HOXB13, HOXC13, HOXD13, HP, HPS3, HPSE, HRAS,
HRH2, HSBP1, HSD11B1, HSD11B2, HSP90AA1, HSP90AA2P, HSPA1A, HSPA1B, HSPA1L, HSPA6, HSPB7, HSPB8, HSPD1, HTN3, HTOR, HTR1A, HTR1B, HTR2A, HTR2B, HTRA1, HTRA2, HTT, HVCN1, HYAL2, ICAM1,
ICOS, ID1, ID2, IDH1, IDH3A, IDI1, IDO1, IFNA1, IFNAR1, IFNB1, IFNG, IFNL3, IGF1, IGF1R, IGF2, IGF2BP1, IGF2BP2, IGF2R, IGFBP5, IGFBP7, IGH, IGHD, IKBKE, IKBKG, IKZF1,
IL10, IL11, IL11RA, IL12B, IL13, IL13RA2, IL15, IL17A, IL17RD, IL18, IL1A, IL1B, IL1R1, IL1R2, IL1RN, IL2, IL21, IL22, IL23R, IL25, IL27, IL2RA, IL2RB, IL3, IL31,
IL4, IL6, IL6R, IL7, IL7R, ILF2, ILK, IMPA2, INF2, INHA, INHBA, INPP5D, INPPL1, INS, INSIG1, INSIG2, INSL3, INSR, IRAK1, IRF2BP2, IRF3, IRF5, IRF6, IRGM, IRS2,
IRX4, ISG15, ITGA2B, ITGA3, ITGA5, ITGAE, ITGAM, ITGAV, ITGB1, ITGB3, ITGB4, ITGB7, ITIH4, ITPA, ITPKC, ITPRIP, IVD, JAK2, JAK3, JUN, JUNB, JUND, JUP, KAT2B, KCNA5,
KCND3, KCNE1, KCNE2, KCNH2, KCNJ1, KCNJ10, KCNJ11, KCNJ2, KCNJ6, KCNJ8, KCNMA1, KCNN4, KCNQ1, KCNQ1OT1, KCNQ4, KCNV2, KDM5C, KDR, KEAP1, KHDRBS1, KIAA0513, KIF11, KIF14, KIF1A, KIF20A,
KIF21A, KIF24, KISS1R, KIT, KITLG, KLF10, KLF4, KLF9, KLK2, KLK3, KLK6, KLK8, KLKB1, KLRB1, KLRC1, KLRD1, KLRK1, KMT2A, KMT2C, KMT5A, KRAS, KRT16, KRT5, KRT6B, LAIR1,
LARP7, LAT, LATS1, LATS2, LCA5, LCK, LCN2, LDHB, LDLR, LDLRAP1, LEAP2, LEP, LEPR, LGALS1, LGALS7, LGALS8, LGI1, LHB, LHCGR, LIF, LILRA3, LIN28A, LIN28B, LINGO1, LIPE,
LMNA, LMX1B, LOXL1, LPA, LPAR5, LPL, LPO, LRAT, LRBA, LRP1, LRP2, LRP5, LRP6, LRRK2, LSAMP, LTBP1, LTF, LYN, MACROD2, MAD2L1, MAF, MAG, MAGEC2, MAK, MAOA,
MAOB, MAP3K1, MAP3K14, MAP3K3, MAP3K7, MAPK1, MAPK14, MAPK3, MAPK8, MAPK9, MAPT, MARCHF6, MARK4, MASP2, MAST2, MC1R, MC3R, MC4R, MCM2, MDK, MDM2, ME1, MECP2, MED15, MEFV,
MEIS1, MELK, MEN1, MEOX1, MERTK, MET, METAP1, MFGE8, MFN2, MFRP, MGLL, MGMT, MICAL2, MID2, MIF, MIR105-1, MIR105-2, MIR122, MIR1231, MIR125A, MIR130A, MIR15A, MIR17HG, MIR193B, MIR199A1,
MIR200A, MIR200C, MIR205, MIR21, MIR210, MIR223, MIR27A, MIR29A, MIR320A, MIR424, MIR451A, MIR495, MIR590, MIR920, MIRLET7A1, MKI67, MLH1, MLNR, MLXIPL, MLYCD, MMAB, MMP1, MMP11, MMP13, MMP14,
MMP19, MMP2, MMP3, MMP7, MMP9, MOB1A, MOG, MPL, MPO, MRE11, MRPL12, MS4A1, MSH2, MSH4, MSH5, MSLN, MSMB, MSRA, MSTN, MT-ND1, MT-ND5, MTA1, MTHFD1, MTHFR, MTMR2,
MTNR1A, MTNR1B, MTOR, MTTP, MUC1, MUC16, MUC5B, MUM1, MUTYH, MVK, MYBPC2, MYC, MYCL, MYD88, MYH11, MYH9, MYO18A, MYOC, MYOCD, MYOG, MYP3, MYSM1, NAA10, NAA35, NAA80,
NAB1, NAB2, NANOG, NASP, NCAM1, NCOA3, NCOA4, NCSTN, NDC80, NEDD4, NEK2, NEU2, NEUROD1, NEWENTRY, NEXMIF, NF1, NFE2L2, NFIC, NFIL3, NFKB1, NFKBIA, NFKBIB, NFYC, NGF, NGFR,
NHEJ1, NHERF2, NHLH1, NHLRC1, NINL, NIPBL, NISCH, NKX2-1, NKX2-5, NLRP12, NLRP3, NOD1, NOD2, NOL3, NONO, NOS1, NOS2, NOS3, NOTCH1, NOX1, NOX4, NOX5, NOXO1, NPM1, NPPB,
NPS, NPSR1, NPY, NQO1, NR1H3, NR1H4, NR2E3, NR3C1, NR4A1, NR4A2, NR5A1, NRAS, NRG1, NRP1, NRP2, NRXN1, NTF3, NTN1, NTRK1, NTRK2, NUCLEOLIN, NUDC, NUMA1, NUP153, NUP214,
NUP98, NVL, OGG1, OLIG1, OLIG2, OLIG3, OLR1, OPA1, OPRM1, OPTN, ORAI1, ORAI3, ORM1, ORMDL3, OSM, OSMR, OTC, OTOF, OXSR1, OXT, OXTR, P2RX4, P2RX7, P2RY1, P2RY2,
PA2G4, PACSIN1, PADI2, PADI4, PAFAH1B1, PAK1, PALB2, PALS1, PANX3, PARK7, PARP3, PARVA, PARVB, PARVG, PAX1, PAX3, PAX4, PAX6, PAX7, PAX8, PAX9, PBX1, PCDH8, PCNA, PCSK6,
PCSK9, PDCD11, PDCD2, PDE1B, PDE4D, PDE5A, PDGFB, PDGFC, PDGFRA, PDGFRB, PDHX, PDIA3, PDPN, PDS5A, PDZK1IP1, PEA15, PEAR1, PEBP1, PECAM1, PEG10, PER3, PEX1, PEX16, PEX5, PEX6,
PFN1, PGC, PGF, PGR, PHACTR1, PHF1, PHF19, PHF2, PHF8, PHLPP1, PHLPP2, PHOX2B, PI4KB, PICALM, PIK3C3, PIK3CA, PIK3CG, PIK3R1, PIM1, PINK1, PINX1, PITX1, PITX2, PKD1, PKD2,
PKP2, PLA2G6, PLA2G7, PLAUR, PLCB1, PLCG1, PLG, PLIN2, PLIN5, PLK1, PLK4, PLP1, PLXNB1, PMF1, PML, PMS1, PNCK, PNKP, PNOC, PNPLA2, PNPLA3, PNPLA4, POC1A, POC1B, PODXL,
POLE, POLG, POLH, POLL, POLRMT, POMC, PON1, PON2, POSTN, POU2F2, POU2F3, POU5F1, PPARA, PPARD, PPARG, PPARGC1A, PPIB, PPP1R10, PPP3CA, PPP3CB, PRAM1, PRAME, PRDM1, PRDM16, PRDM5,
PRDX1, PRDX2, PRICKLE1, PRKAA1, PRKAA2, PRKAB1, PRKAG2, PRKCA, PRKCB, PRKCD, PRKCE, PRKCI, PRKCZ, PRKD1, PRKG1, PRKG2, PRKN, PRL, PRLH, PRLHR, PRMT8, PRNP, PROC, PROCR, PROM1,
PROP1, PROS1, PRPF3, PRPF31, PRPF40A, PRPH2, PRRT2, PRSS1, PRSS8, PSEN1, PSIP1, PSMD4, PTCH1, PTEN, PTGER4, PTGES, PTGFR, PTGIR, PTGS1, PTGS2, PTHLH, PTK2, PTK2B, PTMA, PTN,
PTPN1, PTPN11, PTPN22, PTPRA, PTPRC, PTPRD, PTPRE, PTPRF, PTPRM, PTPRS, PTRH1, PTTG1, PTX3, PVT1, PXDN, PXN, RAB1A, RAB26, RAB33B, RAB35, RAB37, RAB3GAP1, RAB40C, RAB43, RAB6A,
RAC1, RACK1, RAD50, RAD51, RAET1G, RAP1GAP2, RARA, RARB, RARRES2, RASA1, RASSF1, RASSF5, RB1, RB1CC1, RBBP8, RBM38, RBP1, RBP3, RBPJ, RCAN1, RDH14, RECK, RECQL4, RELA, RET,
RETN, RGR, RGS16, RHBDD3, RHOA, RHOC, RIC3, RIC8A, RIGI, RIOX1, RIOX2, RIPK1, RIPK2, RIPOR2, RMRP, RNASE1, RNASE2, RNASEK, RNF207, ROBO4, ROCK1, ROR2, RP1, RPGR, RPL5,
RRM1, RRM2, RSF1, RTEL1, RTN4, RTN4R, RTRAF, RUNX1, RUNX3, RUVBL1, RYR1, RYR2, S100A16, S100A4, S100A6, S100A7, S100A8, S100A9, S100B, S100P, S1PR1, SAA1, SAFB, SAFB2, SAG,
SALL1, SAMSN1, SCAP, SCG5, SCGB1A1, SCGB3A2, SCN1A, SCN2A, SCN4A, SCN5A, SCN9A, SCNN1A, SCNN1B, SCNN1G, SCRIB, SDC1, SDC2, SDC4, SEC16B, SECTM1, SEL1L, SELE, SELL, SELP, SELPLG,
SEMA3A, SEMA4D, SEMA7A, SENP1, SENP8, SEPTIN9, SERPINA1, SERPINB5, SERPINE1, SERPINE2, SERPINF1, SFN, SFPQ, SFRP5, SFTPA1, SGK1, SGK3, SH3GL3, SHANK3, SHH, SIGLEC9, SIGMAR1, SIRT1, SIVA1, SIX1,
SKI, SKIC2, SKP2, SLBP, SLC10A1, SLC11A1, SLC11A2, SLC12A1, SLC12A2, SLC12A3, SLC13A2, SLC15A1, SLC16A1, SLC19A1, SLC1A2, SLC22A1, SLC22A2, SLC22A5, SLC22A6, SLC25A13, SLC25A23, SLC25A24, SLC25A25, SLC28A1, SLC29A3,
SLC2A1, SLC2A8, SLC30A8, SLC30A9, SLC35A3, SLC35G2, SLC39A14, SLC3A2, SLC40A1, SLC44A2, SLC47A1, SLC4A1, SLC4A11, SLC4A4, SLC4A5, SLC5A1, SLC5A5, SLC5A8, SLC6A14, SLC6A3, SLC6A4, SLC7A1, SLC7A11, SLC8A1, SLCO1B1,
SLCO1B3, SLCO2B1, SLIT2, SLN, SLPI, SMAD2, SMAD4, SMAD7, SMARCA1, SMARCB1, SMC1A, SMC3, SMCHD1, SMN1, SMN2, SMURF2, SNAP23, SNAP25, SNCA, SNCG, SNORD115-1, SNORD50A, SNX2, SNX4, SOCS1,
SOD1, SOD2, SOD3, SORL1, SORT1, SOST, SOX2, SOX9, SP1, SPARC, SPAST, SPATA16, SPATA31A7, SPHK1, SPHKAP, SPINK1, SPP1, SPRED1, SPRED2, SPRR1B, SPRY2, SPTLC1, SQLE, SRA1, SRC,
SRD5A2, SREBF1, SREBF2, SRGAP3, SRPK1, SRPK2, SRRT, SRSF1, SS18, SSX2, STAB1, STAB2, STAM, STAM2, STAR, STAT1, STAT3, STAT4, STAT5A, STAT5B, STC2, STEAP4, STIM1, STIP1, STK11,
STK3, STK39, STMN1, STN1, STX16, SUGT1, SULT2B1, SUMF1, SUMO3, SUN1, SUOX, SUPV3L1, SUV39H1, SYCP3, SYN1, SYN2, TAC1, TAC4, TACR1, TACR3, TACSTD2, TADA2A, TADA3, TAF15, TAFAZZIN,
TARDBP, TAS2R38, TBC1D10A, TBC1D4, TBK1, TBL1X, TBL2, TBX1, TBX21, TBX3, TBX4, TBX5, TCERG1, TCF12, TCF3, TCF7L2, TEC, TEK, TEN1, TERF1, TERT, TESK1, TET1, TET2, TF,
TFAM, TFAP2A, TFAP2C, TFCP2, TFE3, TFF3, TFPI, TG, TGFA, TGFB1, TGFB1I1, TGFB2, TGFB3, TGFBI, TGFBR1, TGFBR2, TGM1, TGM2, THBD, THBS1, THBS4, THRB, THY1, TIAL1, TICAM1,
TIMP1, TIMP2, TIMP3, TIRAP, TK1, TLE5, TLK1, TLR1, TLR10, TLR2, TLR3, TLR4, TLR6, TLR9, TLX3, TMEFF2, TMEM43, TMEM98, TMPRSS2, TMPRSS6, TNC, TNF, TNFAIP3, TNFAIP6, TNFAIP8,
TNFRSF10A, TNFRSF10B, TNFRSF10C, TNFRSF10D, TNFRSF17, TNFRSF1A, TNFRSF1B, TNFRSF6B, TNFSF10, TNFSF11, TNFSF12, TNFSF13, TNFSF13B, TNNI3, TNNT2, TOPBP1, TOR1A, TOX3, TP53, TP53BP1, TP63, TP73, TPCN1, TPH1, TPH2,
TPM1, TPM3, TPMT, TPO, TRABD2A, TRAF2, TRAP1, TRD, TREH, TREML1, TRIM22, TRIM28, TRIM32, TRIM5, TRIM63, TRIM68, TRPA1, TRPC1, TRPC6, TRPM2, TRPM5, TRPM7, TRPM8, TRPV2, TRPV3,
TRPV4, TSC1, TSC2, TSHR, TSPAN12, TTK, TTN, TTR, TUBB2B, TWIST1, TXNIP, TXNRD1, TXNRD2, TYMP, TYMS, TYRO3, TYROBP, UBA1, UBASH3A, UBC, UBE2B, UBE2I, UBE4B, UBIAD1, UBQLN1,
UBQLN2, UBXN1, UCHL1, UGDH, UGT1A, UGT1A1, UGT1A7, UNG, UQCC1, UQCC2, USH2A, USP6, USP9X, UTP20, UTS2, UXT, VAMP2, VAV1, VCAM1, VCP, VDAC1, VDR, VEGFA, VEGFC, VEGFD,
VHL, VIM, VIP, VIPR1, VKORC1, VPS39, VRK1, VSX1, VTCN1, VWC2L, VWF, WAS, WASF1, WASF2, WASF3, WFDC2, WFS1, WIPI1, WNK1, WNK3, WNK4, WNT10B, WNT16, WNT3A, WNT4,
WNT5A, WRN, WT1, WWC1, WWOX, XAF1, XBP1, XIAP, XPC, XPO1, XRCC1, XRCC3, XRCC5, YAP1, YBX1, YY1, ZAP70, ZAR1, ZEB1, ZFHX3, ZFP36, ZFP69, ZFP91, ZIC2, ZNF268,
ZNF521, ZNF568, ZNF804A

Gene list: likely
